Phenotype: decreased oval window size
Species: Mus musculus
Database: Mouse Genome Informatics, Mammalian Phenotype annotations of single-gene genotypes
Description: less than average size of the oval opening on the medial wall of the tympanic cavity leading into the vestibule, close to the foot of the stapes
Identifier: MP:0031491
Synonyms: decreased fenestra ovalis size; decreased vestibular window size; reduced oval window size; reduced vestibular window size; small fenestra ovalis; small fenestra vestibuli
Parent terms: is a abnormal oval window morphology

Genes whose perturbation gives this phenotype (1):
- Chd7 (chromodomain helicase DNA binding protein 7): Chd7<Gt(S20-7E1)Sor>/Chd7<+> PMID:21875659
